Organism: Drosophila melanogaster
Source: FlyEnrichr library GO Biological Process 2018
Set type: genes annotated to a Gene Ontology biological process

Genes (10):
mTor Rheb Sesn dj-1beta InR Wwox Fdh Pi3K92E Sps1 Tsc1

Gene list: regulation of reactive oxygen species metabolic process (GO:2000377)
